Transcription factor: ATF6B (activating transcription factor 6 beta)
Species: Homo sapiens
Database: ChEA3 tissue library, ovary
Content: genes co-expressed with the factor in samples of this tissue

Co-expressed genes (300):
FLOT1, BAG6, DDR1, MAGED1, SAMHD1, PACS1, RPS18, TAPBP, ADNP, ZKSCAN8, GBP4, PARP9, ARF1, RPL10A, HLA-DRA, ZNF704, RPS6, RGL2, ESRP1, LPAR3, MAGED2, NUDT3, PRRC2A, SSR2, MBOAT1,
ATP2B4, HLA-DMA, DCTN4, PRKCI, CCDC6, SND1, MTCO3P39, SPG21, ESYT2, DTX3L, TINF2, MYLIP, ABHD16A, LTAP1, RAI2, WRNIP1, HIP1, NUCB1, SLC16A9, DOK5, NCSTN, ELK1, NHSL3, RNF5, MTND3P22,
RPS11, KIAA1671, PBX2, SNX1, PPP1R15B, SDHC, TRIB2, IGHVII-30-43, CFB, ALDH5A1, MKRN1, ADAR, FAM8A1, ASS1, PBXIP1, HLA-DRB1, RNF167, UBN2, CP, CPT2, AK2, TSC22D1, GNAS, GATAD1, RPS10,
RXRB, KIAA1328, UBE2H, CEP68, HNRNPUL1, GSTK1, TADA3, LY6E, CHODL, ATP1A1, KLHL24, PRDX6, POT1, RBBP4, MACROH2A1, MTND2P24, SCNN1A, JUP, ZFP36L2, PKP2, TMED10, UBA1, NECTIN4-AS1, NEU1, TC2N,
ZFP62, COPA, PURB, MDK, PELI2, PUF60, MSLN, MARCKSL1, PCBP1, CHL1, KDM3B, LPP, RBP1, NUPR1, PCSK5, ACAD9, DAG1, PI4KB, TAP1, SKIC2, HDGF, B3GALT4, KCTD12, ZNF623, NYNRIN,
CREB3L4, SELENOP, TP53, TSC22D4, DUX4L19, CH507-9B2.3, DNAJC4, RP11-641D5.1, AC009060.1, LGALS3BP, AC007347.1, IRF2BP2, APEX1, NIPSNAP2, MAT2B, CDH1, HBP1, MTCO1P48, RAB5B, ZNF322, DENND11, TRIM27, ERGIC1, IRF9, PCMTD2,
SPINT1, AL132640.1, ZFP36, PUM2, SLC44A2, FBXO21, GMPR, QRICH1, CT476828.21, CT476828.5, NNT, BLOC1S6, KIAA1191, SLC25A23, SLC44A4, FAM20B, ZNF251, TNFSF10, MTND2P13, CLINT1, ENSA, TMEM164, EXOC4, UBA52P6, HUWE1,
SST, SLC35E2B, ADIPOR1, FBXO32, PBX1, ZBTB38, AC092933.4, BTN3A1, RNF150, IFI44, PARP14, FAM168A, PFDN6, DUX4L25, SYT11, XIAP, TOMM70, NUB1, CUL1, TRIM38, AL691477.1, TCTA, BKGD, RNASE1, CUTA,
SLC33A1, CDKN2A, TMEM59, ZNF664, NSG1, RPL29, VWA7, KDM5C, MBD6, EMP2, RPL37, SAMD4B, CREB1, AL354828.2, CRYBG1, TMPRSS11GP, IFNGR2, PARP1, PTGS1, LRRC41, MTCL2, GNL1, SYK, CSRP1, HLA-DOA,
AGPAT1, RHEX, NRBP2, EHF, BRD2, VTCN1, AC131263.1, NUP210P3, AL513122.2, DUX4L17, HLA-DPB1, DIDO1, MAP3K13, SETDB1, RPL30, CREBRF, THSD4, RP11-814E24.1, B4GALT1, ESR1, HNRNPC, MT-ND5, OR7E21P, TAF11, UQCRC2,
OR6E1P, EPCAM, MPP7, MX1, AC007919.18, SPINT2, SOCS3, SEC61A1, SLC43A3, ZNF250, USP51, ASXL2, SLC50A1, OR4C1P, PLA2G12A, KLK5, CYC1, MTND2P21, HLA-C, ARMC10, EIF2AK1, TIA1, ERGIC3, RNF6P1, AK3,
DUSP6, AC004824.1, AC004824.2, TASL, EIF4BP4, WDR5B, YIPF4, PLXDC2, EGR1, RPL24, NEO1, NDFIP1, PCCB, CRABP2, ZBTB10, ALG1L2, MAB21L3, B3GNT2, SMU1, PRPF8, CKS1BP3, CFAP99, ANXA11, DDX17, AC024937.6
